microRNA set: CUCAGUA
Species: Homo sapiens
Database: miEAA, miRBase Seed family mature

microRNAs (1):
hsa-miR-4797-3p
